Organism: Mus musculus (genes given as human orthologs)
Source: Harmonizome dataset MGI Mouse Phenotype Associations 2023
Set type: phenotype
Association: gene-phenotype associations from phenotyping studies of knockout mice
Measurement: association by various assays depending on phenotype

Genes (11):
NCR1, TRIM35, LST1, BPIFA1, SERTAD3, IFNAR1, IFITM3, IL36G, ACE2, HCFC2, IRF7

Set: increased susceptibility to Orthomyxoviridae infection induced morbidity/mortality
increased likelihood that an organism will display the expected moribund state caused by an Orthomyxoviridae infection or from components of or toxins produced by a virus from this Family (Medical Subject Headings)
